negative regulation of termination of DNA-templated transcription
Escherichia coli K-12, Gene Ontology annotations

Any process that decreases the rate, frequency or extent of DNA-dependent transcription termination, the process in which transcription is completed; the formation of phosphodiester bonds ceases, the RNA-DNA hybrid dissociates, and RNA polymerase releases the DNA.

Identifier: GO:0060567
Synonyms: negative regulation of DNA-dependent transcription, termination; negative regulation of DNA-templated transcription, termination; negative regulation of termination of DNA-dependent transcription; negative regulation of transcription termination, DNA-dependent
Parent terms: is a regulation of termination of DNA-templated transcription; is a negative regulation of protein-containing complex disassembly; is a negative regulation of DNA-templated transcription
Regulates: negatively regulates DNA-templated transcription termination
Child terms with annotated genes: transcription antitermination (18)
Aspect: biological process
Evidence codes: IDA direct assay; IEA electronic annotation

Genes annotated directly (4):
- quuD (prophage antitermination protein Q homolog QuuD): involved in, IEA
- cspC (transcription antiterminator and regulator of mRNA stability CspC): involved in, IDA PMID:10884409
- cspA (cold shock protein CspA): acts upstream of or within, IDA PMID:10884409
- cspE (transcription antiterminator and regulator of RNA stability CspE): acts upstream of or within, IDA PMID:10884409

Further genes annotated to more specific terms (15):
- nusA (transcription termination/antitermination protein NusA)
- nusB (transcription antitermination protein NusB)
- nusG (transcription termination/antitermination factor NusG)
- pepA (aminopeptidase A/I)
- rfaH (transcription antiterminator RfaH)
- rof (modulator of Rho-dependent transcription termination)
- rpoA (RNA polymerase subunit alpha)
- rpoB (RNA polymerase subunit beta)
- rpoC (RNA polymerase subunit beta')
- rpoZ (RNA polymerase subunit omega)
- rpsD (30S ribosomal subunit protein S4)
- rpsJ (30S ribosomal subunit protein S10)
- suhB (Nus factor SuhB)
- ybeY (endoribonuclease YbeY)
- yqgF (ribonuclease H-like domain-containing nuclease)
